# TG(22:0/22:4(7Z,10Z,13Z,16Z)/22:6(4Z,7Z,10Z,13Z,16Z,19Z))

Organism: Homo sapiens
Source: Harmonizome dataset HMDB Metabolites of Enzymes
Set type: metabolite
Association: protein-metabolite associations by manual literature curation
Measurement: association by literature curation

Genes (34):
APOA1, APOA4, APOA5, APOB, APOC3, APOE, CD36, CEL, CES1, CETP, CPT1A, CPT1B, CPT2, DGAT1, DGAT2, LIPA, LIPC, LIPE, LIPF, LIPG, LPL, MGLL, MOGAT1, MOGAT2, MOGAT3,
MTTP, P4HB, PLB1, PNLIP, PNLIPRP1, PNLIPRP2, PNPLA3, PNPLA4, SLC27A1

Link: http://www.hmdb.ca/metabolites/HMDB46804
